# BL2118 (MYST1)

Organism: Homo sapiens
Source: Harmonizome dataset NURSA Protein Complexes
Set type: protein complex
Association: protein-protein complex associations by identification of protein in complex recovered using IP-MS
Measurement: protein complex by immuno-precipitation followed by mass spectrometry

Genes (203):
CSTA, KANSL2, GTF3C3, FOXK2, STX2, RPL4, HSPA1L, RPL3, PPP1CB, HSPA1B, ADARB1, MYH9, HNRNPU, NUMA1, KPNB1, TUBB2A, HSPA8, RPS4Y1, DDX17, MTHFS, TUBB3, HSPD1, DNM2, FLNA, DDB1,
CKAP5, EEF1A2, ELAVL1, DNAJC15, FLNB, RPS3A, SNRPA1, NAT10, TOP2A, RPS14, RPL19, YWHAZ, HSD17B4, RPS18, SHROOM3, NPM1, RPL24, FLG2, NUCLEOLIN, ARHGEF2, RPLP0, HDAC1, RPL7, MMRN1, PCMTD2,
H2BC10, TOP2B, SEPTIN9, HNRNPK, RPL13, RPLP2, RUVBL1, LDHA, GTF3C4, BAZ1A, RPS13, MATR3, SETX, TRIM28, RPS3, RPL22, POTEF, KAT8, ACTB, DSP, DLG3, HNRNPC, AHNAK, HSPA5, B3GLCT,
CDC5L, TUBA3E, HCFC1, LMNA, EXOSC4, KANSL1, RPL14, WDR5, HNRNPM, ANXA2, RPS28, RPS6, HSP90AA1, DSG1, U2AF1, HSPB1, TTC7B, DDX50, GTF3C5, XRCC6, TARDBP, RPL27, EXOSC3, SNRPE, AIMP1,
HCFC2, RFC4, SYNCRIP, TUBA1B, RFC5, ASPRV1, MON1B, RPL8, OMG, RPL7A, DDX5, RPSA, CCAR2, HNRNPR, RPL11, UBC, VIM, EEF1A1, TAF15, CAST, EEF1G, SFPQ, RPL31, CALML5, GTF3C2,
RPS8, PBRM1, ARAF, MSL3, CLCF1, TCOF1, CLTC, RPS17, TUBB4B, PRPF19, NMNAT1, MTA3, TXN, HSPA1A, JUP, RPS20, RPS11, EIF2S1, TRIM21, DMD, TUBB6, RPL23A, RPS25, HK1, EFTUD2,
RPS2, FGF8, DHX9, MCRS1, RPS19, NSUN4, RPLP1, LYZ, GRIPAP1, MSL1, HNRNPA1, MDC1, EIF2B5, RBBP4, STRN4, RPS16, RPL6, HSPA9, PHF20, MSL3B, SQSTM1, HNRNPAB, CLTA, EXOSC2, FABP5,
HSP90AB1, GAPDH, CLASP1, ACTC1, RRP12, PCBP2, EXOSC10, DDX3Y, RPS23, RIF1, TUBA1C, SNRPB, RPL29, KANSL3, RUVBL2, H2AC8, UBQLN1, RPS9, RPS27A, DCD, PUF60, PCBP1, RPS4X, MSL2, SRSF3,
CCDC71, MLX, TUBB
